Organism: Mus musculus
Source: Enrichr library ChEA 2022
Set type: target genes near binding peaks of a transcription factor in ChIP experiments
Resource: https://maayanlab.cloud/chea3/

Genes (2717):
Fdps, Gmeb1, Exd2, Fnbp4, Nav2, Cnpy4, Nherf1, Zw10, Cbx2, Taf6, Map1lc3b, Dnajc10, Tdg, Rce1, Srek1ip1, Ywhae, Man1b1, Fdft1, Hint3, Pphln1, Mto1, Mks1, Lrrc56, Mdh2, Sp8,
Ppp1r15a, Rgs12, Sf3b4, Orc2, Acy1, Nfkbil1, Nr2c2ap, Steap4, Kif18b, Tmem38a, Ube2e2, Larp4b, Tmem79, Fbp2, Kcnh4, Sfn, Ell, Gtf2f1, Gmfb, Eno3, Exosc3, Slc38a10, Ppan, Vrk3, Mns1,
Kif5b, Mcph1, Tcf4, N4bp3, Ube2l6, Bicd2, Timm50, Map2k7, Pwwp2a, Sap18, Rpl34, Smarcad1, Cyp46a1, Tm9sf4, Gtf3c6, Pcnt, Rcan1, Irf3, Acsl1, Psmb6, Abcf2, Zhx2, Cdh24, Vma22, Ercc6l,
Slc25a25, Lnpep, Tada2b, Kif13a, Pde5a, Inpp5k, Flywch1, Ece1, Ubxn1, Lcmt2, Tnrc6c, Cenpf, Cdc45, Prps1, Slc25a24, Ccdc77, Zmym6, Pelo, Eme2, Bud31, Ribc2, Amd1, Syt11, Gins3, Ezh2,
Pard6a, Lsm4, Usp28, C1s1, Cln5, Gamt, Ccdc51, Tnfrsf1b, Mmab, Wwc1, Idh3a, Rfx3, Anp32e, Taf2, Pxmp2, Tmem231, Myd88, Rad51c, Smc2, Tgfa, Arpc5l, Dpm2, Fkbp2, Amot, Pbx3,
Slc38a9, Thap1, Pdp2, Deptor, Phf8, Gpx4, Smpd4, Nlgn2, Atp1b1, Mcm9, Tnfrsf10b, Tmem143, Abhd13, Dek, Arhgef7, Ptpru, Rad51ap1, Reep4, Ing2, Cflar, Spred3, Endod1, Satb2, Zbtb7b, Xpnpep3,
Dcaf7, Mapk8ip3, Sfxn1, Zdhhc14, Prrt2, Senp1, Snai2, Lemd3, Arb2a, Ddx11, Stk16, Atg5, Cand1, Get4, Fasn, Slc9a5, Pcsk4, Leng1, Gxylt1, Ndufa6, Psmd4, Trmt6, Slc35e1, Psmb2, Ctdp1,
Rbbp4, Zfat, Slc33a2, Tmem129, Copz2, Gpr137, Nup155, Zfp37, Ptpn23, Nxt2, Add1, Timm23, Ncbp1, Gzf1, Pan2, Fads1, Rab3d, Rnf26, Ctns, Cxcl10, Kifc3, Fbxo45, Tle4, Grk4, Sirt1,
Pomt2, Uqcr10, Pou2f1, Dscc1, Utp23, Mapk3, Med20, Glul, Ahi1, Hspa14, Slc6a9, Cables2, Ankle2, Sf3a2, Iah1, Ptma, Raver1, Ipp, Carf, Ppp1r8, Ythdf2, Plaa, Epha7, Snap29, Mbd4,
Xiap, Atg13, Eri3, Rfx1, Htt, Icam4, Nid2, Ppil1, Slc25a39, Fmnl3, Capza1, Rbm43, Sars2, Kif18a, Dbp, Alkbh5, Ppp2r5d, Nde1, Col11a1, Khsrp, Nubp1, Myo1c, Myo1e, Myb, Inf2, Bad,
Derl3, Neurl4, Mbtps2, Tank, Pank4, Uhrf1, Flad1, Trim68, Supt4a, Seh1l, Fanci, Arhgap24, Rint1, Lrrc51, Phka1, Fzd5, Rxrb, Snw1, Myg1, Dnajc8, Saal1, 1700020L13Rik, Ppp1r16a, Ccdc126, Safb2,
Bcl2l1, Fosb, Hars2, Mcm3, Ddx19b, Zscan20, Tcf19, Azin1, Rps19, Stil, Pacrgl, Mef2b, Rnf144b, Khdrbs3, Nf2, Ik, Nt5c, Bnip3l, Msh2, Tmem209, Exog, Cblb, S1pr5, Armc5, Erbb4,
Bub1b, Tmem11, Aspm, Slc23a3, Higd2a, Irs2, Smarca4, Rimbp3, Mapkapk2, Dut, Alg14, Tsen34, Timm9, Mms19, Nhp2, Pkd2, Ift80, Xpc, Mtbp, Ccdc62, Nuak2, Cdkn1a, Srxn1, Nr4a3, Bcs1l,
Ppp2r1a, Cnot6l, Zbtb25, Lpin2, Eif4g1, Aup1, Ube3c, Capns1, Snrpd2, Itprip, Dlst, Pramel12, Tmem38b, Abhd6, Fam98a, Dlgap5, Pkn1, Preb, Tbp, Ndufs8, Naa40, Rps9, Wfs1, Zmym2, Nucb2,
Slc39a7, Pon3, Mrpl17, Naglu, Med7, Elavl1, Pdpr, Aven, Tyms, Ssbp3, Zbtb43, Chdh, Nox4, Lrp1, Olig1, Telo2, Lsm12, Rp9, Ift81, Mynn, Atf6, Creb3, Klf15, Rab3gap1, Zfhx2,
Gadd45b, Smad4, Mthfd1l, Tubgcp4, Smarcc1, Ifitm3, Kpna3, Nbas, Slc25a40, Tnfaip3, Cdca4, Fancc, Mrps18c, Fbxo34, Magohb, Fdxr, Bsdc1, Osbpl2, Gpbp1, Spon2, Cd79a, Msl3, Gpr19, Stat1, Gfm1,
Mmp17, Supt3, Aldh7a1, Pkn3, Ccl25, Cnnm3, Clec11a, Psen2, Fanca, Fancf, Cwf19l1, Stk11ip, Pja2, Gstm1, Vegfa, Fbf1, Inpp5b, Cnst, Bhlhe41, Phtf2, Dnajb1, Nol6, Scn1a, Upp2, Hgsnat,
Alg8, Dyrk2, Rgs9, Bcar3, Cdkal1, Got1, Ubap2, Eapp, Sclt1, Med9, Erlin2, Dhx38, Foxh1, Arf1, Atp6v1g2, Afmid, Usp31, Ankrd24, Poc1a, Ctdspl, Fancd2, Slc25a30, Tet3, Ubr7, Atf7,
Asf1b, Psmg2, Txnl4a, Zfand2a, Ggt1, Clcn7, Dctn5, Gys1, Lca5, Tbk1, Pygb, Amotl2, Incenp, Lhpp, Rnf38, Crb3, Gdi2, U2af1, Kctd2, Arhgap20, Optn, Nudc, Rbmx2, Gchfr, Nktr,
Sac3d1, Tmc4, Nom1, Gin1, Rnf44, Lemd2, Cdkn3, Rabl3, Zcrb1, Map3k8, Gosr2, Snx27, Fkbp1b, Cntrob, Entpd7, Tmem169, Ubap1, Pi4k2a, Ifitm2, Itsn1, Cenpi, Clns1a, Ypel5, Pskh1, Kif22,
Nkain2, Sae1, Stx16, Hmgb1, Banp, Kif20a, Gle1, Ptdss1, Fancl, Dcps, Siral2, Cdc5l, Yy1, Lrch4, Thop1, Rb1cc1, Snx17, Nfil3, Ndufa13, Dnajb12, Acot1, Crocc, Cyp1b1, Fbxo42, Baz1b,
Cd46, Mars2, Gatad2a, Mlh1, Cep57, Srsf10, Polq, Rab8a, Ipo7, Pigg, St7l, Trim27, Tssk6, Slc10a3, Irf1, Utp3, Eftud2, Slc16a12, Huwe1, Mecr, Ranbp3, Tmx1, Rnf168, Elovl1, Zdhhc12,
Xpot, Vbp1, Prmt1, Ccdc89, Kbtbd8, Utp18, Dnali1, Dsn1, Pdap1, Cdc37l1, Bcap31, Ccdc74a, Topbp1, Terf2, Acsl4, Hook1, Blzf1, Specc1l, Fam171b, Gemin6, Aldh18a1, Ppp6r1, Akap7, Mapk7, Ppp1r3f,
Mbd3, Mrpl12, Pi4ka, Scpep1, Tbc1d24, Nipa2, Lonrf3, Vezt, Nme6, Tusc3, Toe1, Dctn6, Ntan1, Ankrd44, Parva, Lmbr1l, Efna1, Cep250, Sh3bgrl3, Snrpa1, Pitpnm2, St13, Aqr, Dck, Osbpl1a,
Cdc25a, Mrps25, Zranb3, Nup85, Nol9, Rassf5, Tmsb10, Mif4gd, Psmb1, Ric8b, Anapc13, Nup88, Htatsf1, Commd9, Cdc14a, Marcks, Dhcr7, Reep3, Stxbp4, Rpsa, Mospd3, Ipo13, Brca2, Wdr5b, Kif24,
Map3k4, Spice1, Gltp, Triap1, Eefsec, Midn, Txn2, Tfrc, Zyx, Smarca2, Gins4, Nop58, Usp5, Rpia, Ppp1r14b, Chtf18, Slc25a19, Rad9b, Dazap1, Ercc6, Prss22, Fsd1l, Usp43, Rab5c, Ndufab1,
Prim2, Abtb2, Elmo2, Mthfsd, Foxp4, Maff, Tfam, Cstf2t, Agtpbp1, Oscp1, Fmn1, Exoc4, Gadd45a, Rab11fip5, Cfap184, Mcrs1, Brip1, Eda2r, Ppif, Ccdc15, Rfc3, Cox7b, Tmem106c, Plekha1, Ass1,
Sh3rf1, Hipk3, Rab33b, Lrig1, Lrrc20, Srprb, Ccm2, Ap2a1, Ift27, Mrpl43, Rpl10a, Pld2, Faf1, Cnot2, Rpl26, Gtf3c5, Rassf3, Tsfm, Zc3h6, Ippk, Pecr, Cdc42, Rrm1, Numa1, Ltn1,
Polm, Adipor1, Znhit3, Cenpp, Ift140, Gcat, Tmem120a, Arf6, Ggta1, Ssr1, Pdk2, Ndufb10, Mrpl20, Aspg, Mad1l1, Mcm2, Tmem41b, Dhfr, Ntsr2, Eif2b3, Plekha7, Orc6, Wbp1, Fam98c, Rccd1,
Tmem39b, Acad8, Pafah2, Rab4b, Grm8, Rhbdd1, Cenpm, Cand2, Arhgap39, Hmga2, Ddx24, Rere, Bag1, Cldn12, Nuf2, Dync1h1, Cdt1, Ggct, Traf2, Pcsk9, Chaf1a, Hcrt, Ppox, Idh3b, Tacc3, Higd1a,
Suv39h1, Ccdc88c, Hes6, Nme1, Itga1, Mrpl27, Acd, Zswim3, Fig4, Cnnm2, Traf5, Anapc7, Mpp2, Rad54b, Pigyl, Zfp90, Gadd45g, Cnot1, Crebzf, Nnt, Ankle1, Hdhd2, Ier2, Pcolce2, Ung,
Hexim2, Cc2d1a, Uck2, Cdc42se1, Ece2, Bcl2l12, Nolc1, Ctu2, Bcl2l11, Elof1, Ccdc107, Haus8, Rbm3, Zbtb16, Pdik1l, Vamp3, Hspa2, Snip1, Sel1l, Snrpb, Pde8a, Bzw2, Dido1, Top1, Taf12,
Rnf8, G2e3, P2rx3, Rev3l, Mcm5, Akirin2, Shoc2, Tbccd1, Cx3cr1, Nptx2, Gclm, Dbf4, Rsl1d1, Bag3, Dus3l, Rpl10, Rps3a1, Mllt3, Zbtb41, Wwp2, Espl1, Cdk1, Otud6b, Ndel1, Timm10,
Psmd7, Tfb2m, Cnot6, Litaf, Eeig2, Cmc1, Tcf25, Mgst1, Usp8, Ppm1d, Hsf4, Pcm1, Xab2, Fen1, Zdhhc24, Dcaf12, Acss3, Kif16b, Pim1, Rttn, Klf10, Zbtb24, Glra3, Prkag1, Brd8,
Unc45b, Atp13a1, Rras, Arvcf, Fignl1, Cenpl, Mrpl42, Cyth2, Tial1, Nr1d1, Prpf18, Kdm5a, Gopc, Smc3, Map3k14, Tmem179b, Drg1, Ndrg1, Dcaf10, Cse1l, Ap1g2, Faim, Akap8, Ncln, Vim, Arhgap11a,
Slc10a7, Gps2, U2af1l4, Stk25, Kbtbd7, Uhrf2, Mtrr, Pyroxd1, E2f7, Nudt8, Smc5, Nup214, Cpsf3, Plxna3, Chaf1b, Clptm1l, Pdlim7, Slx1b, Krtcap2, Tnk2, Slc26a8, Sp5, Pck2, Foxa2, Nr1h2,
Btbd10, Accsl, Scamp3, Cuta, Slx4, Gmnn, Atp6v1c1, Zc3h8, Rnf167, Iars2, Suv39h2, Chrac1, Cdc37, Hes1, Mapk14, Tjp2, Zc3h18, Eef1d, Qpctl, Ganab, Fkbp4, Pten, Rps2, Gas1, Ado,
Rspry1, Klf13, Parp1, Eif2ak2, Syne2, Ddx19a, Sp3, Gtpbp2, Dnaaf19, Raf1, Ndufb11, Creld1, Bcas2, Btbd8, Pgap3, Hira, Xpo5, Ints3, Bcl6b, Snx15, Mex3a, Tmem128, Unc45a, Tob1, Rpl11,
Fuca2, Saxo6, Brcc3, Slc25a16, Ormdl1, Tmed7, Actr1a, Zfyve19, Wdr6, Casp2, Agbl5, Scyl3, Hmgn2, Tmem176a, Orai3, Taf13, Whamm, Gns, Matn3, Vrk1, Mllt11, Gabra6, Slc22a1, Rin3, Entpd1,
Dolk, Foxn2, Atg16l1, Slco4a1, Wrnip1, Adam10, Shpk, Crtc1, Pigx, Rbm33, Aldh1l1, Stk35, Qsox2, Hmgn1, Tlcd1, Vps29, Oat, Tfpt, Foxo1, Dhps, Rtn4ip1, Fbxo7, Pold3, Foxred1, E4f1,
Jund, Tas1r1, Cycs, Nans, Hnrnpab, Rrp1b, Mrps22, Pno1, Creb5, Csnk1g2, Gfod1, Map4k1, Actn4, Mbd6, Ankrd45, Ocel1, Tjp1, Nenf, Rdx, Wwtr1, Camta1, Pcbd2, Angptl6, Tsc22d4, Mbd2,
Trim17, Smad7, Timm13, Tbc1d8, Cchcr1, Pofut1, Plxnb1, Med16, Cpt2, Phf23, Kdsr, Slbp, Ddx41, Pigf, Ttc32, Tspan3, Pacsin3, Nup188, Mex3c, Nup133, Map3k12, Apof, Birc5, Dtwd1, Irf8,
Fhod1, Trappc1, Cltb, Fbxo24, Comtd1, Lig1, Mier2, Ttll4, Wdr43, Klf16, Cdk5, Haus4, Daglb, Znhit6, Tbcb, Arhgef1, Pnkd, Sfmbt1, Zfpl1, Abcb6, Stat3, Lonrf1, Rdm1, Mepce, Zbtb1,
Bloc1s1, Snrnp40, Neu1, Tmem144, Plekhj1, Tomt, Dmpk, Sntb1, Ctcf, Mbtd1, Hmga1, Mis18bp1, Dennd5b, Mettl17, Cdc42ep4, Lmtk3, Cebpb, Tubgcp6, Bysl, Tmem186, Grpel1, Pln, Vcl, Nasp, Rest,
Slc61a1, Mms22l, Gpr180, Prkcsh, Trip13, Alkbh6, Fgd6, Spsb1, Rps3, Fras1, Wdr73, Lsm5, Ccdc14, Pgk1, Kifc1, Mphosph8, Zbtb8os, Csnk2b, Pold2, Pnkp, Rdh10, Esd, Ate1, Patz1, Mrfap1,
Ndufaf4, Mme, Ttf2, Rpp30, Cnot3, Ccne1, Hsp90ab1, Ccdc125, Esco2, Inppl1, Akap10, Phf19, Mtap, Phgdh, Tonsl, Lpcat1, Stox1, Terf2ip, Magi1, Ppp4c, Nsun5, Ube2z, Esyt1, Acot7, Slc1a5,
Arsb, Dnajc4, Eif3c, Ankmy2, Slc25a22, Isoc1, Amigo1, Mef2d, Tpi1, Rpl39, Psme3, Xpo6, Atpaf2, Tubb6, Lig4, Smyd3, Mad2l1, Tcp11l1, Taf10, Ube2c, Ubxn8, Rbm22, Wdr33, Usp2, Tsc2,
Mrps30, Plekhg2, Nxt1, Acat2, Ppm1b, Mrpl41, Dctpp1, Prkrip1, Cenpa, Adamts1, Adamts5, Ndufb5, Siva1, Slc75a1, Snx2, Tanc1, Hdac10, Tppp, Fcf1, Zmym5, Ghr, Nubp2, Morn1, Kpnb1, Ranbp1, Map1lc3a,
Rnf5, Zmat5, C2cd2, Foxa3, Cyp26a1, Rpl36, Snn, Ildr2, Med18, Ift38, Hmgb3, Creb3l2, Nagk, Gnb2, Ckap2l, Tmem43, Piga, Patl1, Gpr137c, Gpatch8, Lrrc46, Asnsd1, Pigm, Tor1a, Rbak,
Yeats4, Ube2l3, Rpl12, Ifna13, Pdk4, Fam151b, Sipa1, Igsf9, Cd2bp2, Fbxo36, Zfand1, Tasp1, Pstk, Eif6, Fosl2, Eif2d, Pnpla6, Stub1, Snx18, Fan1, Slc35b2, Alkbh7, Rab3gap2, Smc4, Pkmyt1,
Bri3, Lsm14b, Hes7, Sart1, Clk4, Lrrtm4, Tnrc6a, Tomm40, Upf3b, Slc25a42, Tmx2, Parp2, Ighmbp2, Dcp2, Arfgap3, Pdxp, Tmub2, Tmco6, Srsf1, Rdh13, Paxip1, Cdk5r1, Nle1, Dnmt1, Taf1,
Rbm10, Xrcc3, Rbm27, Pfn1, Med30, Meis1, Abhd2, Mtch1, Grb7, Bnip1, Pnpla2, Peli2, Lbh, Arc, Myc, Thoc3, Mlh3, Tex22, Tm9sf1, Nqo1, Cdca7, Rps11, Atad5, Rgmb, Ddx27, Rictor,
Vps16, Fbxl20, Sik2, Arhgef19, Ppp2r5b, Prr14, Wdr46, Mtmr2, Dguok, Tead3, Gar1, Xrcc1, Ift74, Vamp4, Eif2b4, Cep70, Nedd4l, Slc2a1, Bahcc1, Exosc2, Txndc16, Phf1, Klhl11, Haus7, Tssc4,
Polr2b, Sumo1, Fbxl8, Mospd2, Nfx1, Gramd1a, Imp4, Dock4, Dhrs7b, Arfgap1, Kdm3a, Pip4k2c, Pgbd1, Rfx2, Fcrl6, Etv5, Hsph1, Agbl3, Dtwd2, Usf1, Ikbkg, Tinf2, Irs1, Arid3b, Opa1,
Gba2, Tspan4, Cep152, Kcnk5, Edc3, Ppdpf, Trib1, Mcm3ap, Fbxl19, Sash1, S100a11, Appbp2, Jtb, Men1, Pfkm, Wsb1, Nop14, Galc, Mrpl34, Tle1, Aurkaip1, Atp8b1, Urm1, Rpl28, Zc4h2,
Zbtb7c, Dexi, Spag5, Atp10a, Mrpl4, Nthl1, Mboat7, Drosha, Rs1, Krt8, Etv4, Slc25a10, Nxf1, Pnpla7, Cyp20a1, Tnfaip8l1, Cars2, Nrm, Dbr1, Ppt2, Fem1c, Rock2, Maz, Zcchc17, Cox7a2l,
Xrn2, Rbm14, Usp21, Tpm4, Tpd52l2, Usp11, Mllt6, Stat5b, Oxsr1, Tiparp, Tmem107, Eif1ad, Smcr8, Efhd2, Dusp6, Cnot4, Cebpg, Fto, Iqgap1, Mapre1, Pik3r1, Hmbox1, Polr3gl, Nono, Setx,
Ttc9c, Fancm, Cdkn2a, Sox12, Sdf4, Tagln2, Nup35, Apoo, Kdm1b, Cpsf6, Nadsyn1, G3bp2, Laptm4b, Tprn, Ctsd, Snrnp25, Pex16, Fastkd3, Nek1, Iscu, Mcm6, Pir, Chek1, Zfyve21, Tmem170b,
Whr1, Trim59, Sympk, Lmbrd2, Rpgrip1l, Pex14, Spag8, Oaz1, Rps5, Polg, Tatdn2, Ubap2l, Irf2bp2, Letm1, Nqo2, Magoh, Kin, Mettl15, Aaas, Ubtf, Zmym1, Actn1, Nfyb, Dhrs13, Slc9a8,
Neil3, Gnb1l, Hap1, Prcp, Slc37a2, Dhodh, Cnot10, Dnajc9, Caprin2, Foxk1, Cacnb3, Srrt, Ubqln4, Nkapl, Zdhhc4, Szt2, Hmgn5, Mrps12, Megf8, E2f3, Tab1, Jmjd6, Lrp5, Dynlrb1, Bbs5,
Carhsp1, Rfc5, Irak1bp1, Osgin2, Dbi, Nrtn, Lmnb2, Sart3, Spin1, Trim46, Cbfb, Fgr, Ranbp9, Ndufaf3, Peg3, Eif3f, Slc16a10, Nkain3, Camk2n2, Tcirg1, Cenph, Ddx1, Rnd1, Pank3, Nudt18,
Ap2m1, Kif20b, Tppp3, Tmem201, Ccdc25, Arhgef26, Sh3bp5l, Hells, Tprkb, Sfswap, Ykt6, Fancb, Zmynd19, Prkch, Slc6a6, Setd1a, Mrpl46, Meis2, Sppl3, Klf11, Mn1, Smad1, Nop2, Slc25a1, Per1,
Pom121, Mrpl40, Tmem44, Cntd1, Prpf19, Eif3g, Icam1, Clcc1, Glb1l, Mta2, Fetub, Cyp2r1, Med19, Sh2b3, Socs3, Tnfrsf9, Pnpo, Clspn, Smc1b, Cox5b, Pibf1, Nipsnap3b, Rpa2, Coq2, Clpp,
Cep164, Trmt2a, Exo1, Adpgk, Acsl3, Tmem60, Cct7, Cds2, Spata24, Sfxn5, Sap130, Ubb, Wdr53, Prcc, Pfkfb1, Fiz1, Ftsj3, Dsp, Mecp2, Odc1, Rpl21, Hdgf, Zscan10, Polr2f, Mpzl2,
Dna2, Nutf2, Lmbr1, Baz2a, Nop10, Alms1, Wnt6, Pfn4, Rpusd1, Mrps16, Lyplal1, Nudt2, Zcwpw1, Serp1, Vars2, Cant1, Wdr62, Fam120b, Cic, Helq, Api5, Bola2, Psmd1, Fam168b, Hnrnpul1,
Ptpn1, Khdrbs1, Srcap, Aph1a, Pin4, Skp2, Mrap, Hspb6, Ccdc57, Cd109, Tom1, Hyal2, Rnd2, Hspa8, Shcbp1, Apbb2, Ube2f, Spsb3, Sbf2, Ddx6, Ifna14, Fadd, Apeh, Tbcd, Fkbp1a,
Abcc10, Slc12a2, Pars2, Lsm3, Rhpn1, Pclo, Arid5a, Ankfy1, Mthfd2, Kif14, Mavs, Axin2, Irf6, Park7, Hnmt, Slc25a38, Ddrgk1, Nek8, Fam133b, Dsel, Rnf144a, Tnfrsf1a, Chrnb1, Polh, Mthfd1,
Zscan29, Zmat2, Rnf41, Fndc8, Mip, Ift57, Tardbp, Helb, Bcl7b, Ttc3, Nop16, Rpap3, Elovl3, Sorbs1, Tbrg4, Hpdl, Dnajc14, Stard9, Ncaph, Fars2, Cript, Tbl2, Pias4, Ubqln2, Tcf3,
Pias1, Tbc1d8b, Timeless, Kctd20, Ndufa2, Hace1, Fam81a, Ankrd54, Acap2, Mtf1, Ranbp2, Lgals1, Qrsl1, Fbxl3, Pola1, Sh3bp4, Slitrk3, Anxa9, Rad54l, Abhd11, Lonp1, Rnf39, Brpf3, R3hdm1, Tradd,
Crtc2, Mrps11, Ppp1r15b, Ybx2, Synpo, Nedd1, Cntln, Stx12, Kif13b, Prpf8, Zc3h14, Nmnat3, Sall1, Psmc4, Ifit2, Yif1a, Uba2, Ipo9, Nacc2, Net1, Uap1, Hcfc1, Fndc3b, Gbf1, Hmgb2,
Arhgap1, Pelp1, Axin1, Tsen54, Hat1, Mutyh, Mex3b, Ppp6c, Kif2c, Nedd4, Ckb, Mtcp1, Nup50, Nlk, Dnajc15, Slc2a7, Tbca, Polr2j, Gpd2, Arfgap2, Ppih, Gtf2e1, Ppp1r13l, Cenpt, Mettl14,
Hirip3, Mfsd2b, Rbm8a, Dnm2, Anp32a, Cdnf, Rnd3, Med14, Lrrcc1, Sufu, Jun, Frk, Arid1a, Ube2e3, Stk11, Pkp3, Cenpw, Fbxw2, Casp7, Ube4a, Cd164, Jmjd8, Chchd4, Crip2, Ino80c,
Kazald1, Pus1, Osbp, Izumo4, Dpp4, Cops3, Casp8, Epn2, Ppp1r7, Xrcc5, Styxl1, Txnl4b, Lrrc49, Bcdin3d, Acot8, Rexo2, Rfc4, Mllt10, Pebp1, Ifngr1, Nubpl, Rad21, Uba3, Apex2, Cisd3,
Slc7a1, Dnajc22, Ubtd1, Ccdc88a, Scnm1, Otud1, Gng7, Cd2ap, Gtf2ird2, Vat1, Tdrkh, Gan, Tex9, Anp32b, Gins1, Tpk1, Prkcz, Nsun2, Scamp4, Aurkb, Arhgap19, Syngr4, Dnaja1, Prkdc, Lamtor3,
Rps4x, S1pr2, Trmt2b, Slc43a1, Tipin, Calm3, Ube2t, Nudt1, Id1, Mrpl10, Nsmce2, Trappc6b, Hbs1l, Cwc25, Ndufb8, Tiam1, Adsl, Dnpep, Snrnp48, Lman2, Snx11, Ttf1, Rbx1, Gins2, Fos,
Med8, Dtx4, Mat2b, Otud5, Tdp1, Uxs1, Tatdn3, Usp46, Ccdc34, Psmd2, Slc35a4, Gstz1, Ctnnbl1, Reep6, Pik3c3, Clec16a, Hspa4, Scaf1, Zcchc8, Anapc2, Prim1, Macrod1, Cdc23, Ybey, Melk,
Myh9, Jph4, Nmral1, Shf, Edn1, Cdk19, Acat1, Trim62, Uspl1, Cxcl13, Cdc25c, Mapt, Msh6, Mpv17l2, Vrk2, Nucb1, Etfb, Lin54, Sema6a, Tchh, Dnajb9, Tpx2, Heatr1, Cdk7, Sap30bp,
Tcf7l2, Fmr1, Hnrnpf, Rpl24, Rab11fip1, Mtmr14, Rpl13, Rps4l, Rpl18, Rhou, Ypel1, Coro1c, Maf1, F3, Cdkn2d, Ccnd1, Cep76, Rfc2, Ehd4, Dock7, Tmed10, Rrp1, Bag6, Lrr1, Crat,
Vdac3, Adamtsl1, Tspan12, Csnk1g3, Ylpm1, Flnb, Pim3, Cpox, Troap, Ctdsp1, Lysmd1, Magt1, Bok, Mlkl, Psmc3ip, Nup160, Rad17, Plekhf1, Smarce1, Ctbp1, Stt3b, Nek9, Apbb3, Nfatc2ip, Cdk5rap2,
Arrb2, Cep192, Pcbp1, Sdf2l1, Wdr48, Akap1, Pmm2, Pa2g4, Nup210, Ralgapa2, Fbxo48, Zswim4, Pin1, Thoc7, Hinfp, Clp1, Clasrp, Rpusd2, Coq5, Sharpin, Mtor, Rnf169, Zbtb33, Med23, Cdca5,
Zfp36, Safb, Dnajc17, Taf8, FUT10, Ccdc32, Otud4, Mrs2, Lin37, Prc1, Rbm4b, Map3k11, Atxn2l, Actl6a, Katna1, Mphosph9, Ribc1, P2ry1, Alg3, Gatc, Glg1, Pcyox1l, Eif2a, Gnl1, Apool,
Lmtk2, Frg1, Dda1, Slc19a2, Upf3a, Slc25a11, Caskin2, Mettl4, Pak4, Tbc1d10a, Rasl10a, Dhdds, Arap2, Zwint, N4bp2l2, Gpaa1, Zik1, Supv3l1, Iqck, Tbc1d2b, Tubgcp2, Pard6b, Metap1d, Pms1, Srd5a1, B3galt6,
Rnf151, Ckap5, Fam110a, Rwdd1, Casp8ap2, Pole4, Suclg1, Fxyd1, Tbc1d13, Twsg1, Tmem18, Srpk1, Umps, Wdtc1, Tecr, Cryzl1, Eif3k, Glra1, Ing1, Zbtb3, Gla, Elac2, Hnrnph2, Lsr, Sirt6,
Cep63, Il22ra1, Echs1, Tfdp2, Cstf2, Glod4, Slc35h1, Rbfox2, Bend3, Trim28, Setd6, Emd, Cdr2, Mybbp1a, Nfatc3, Pwp1, Rfwd3, Grb2, Hdac5, Dcbld2, Ap1s1, Actn3, Dmwd, Zmiz1, Rpn2,
Agpat1, Bri3bp, Rad23a, Tex14, Sec23b, Fryl, Pigs, Auh, Fgfr3, Raly, Rplp0, Kank2, Map2k3, Klf1, Txlna, Ahcyl1, Use1, Pank2, Shmt2, Abcd1, Cdc6, Golt1b, Tap2, Rras2, Ttll9,
Ywhaz, Purg, Nsmce1, Ddost, Klhl17, Mrps17, Gabpb2, Phrf1, Klhl25, Guk1, Eid2b, Txndc17, Tctn3, Tmtc2, Angptl4, Epm2aip1, Pak2, Ppp1cc, Haus5, Cox10, Lcorl, Cgrrf1, Herpud1, Manf, Pold1,
Pmel, Pbk, Tmco1, Chka, Rad51, Xrcc2, Gtf2a1, Psmc3, Stxbp6, Akap13, Tdrd3, Krt18, Gemin8, Ppip5k2, Cdk2, Htra2, Pds5b, Brms1l, Poli, Cpd, Polr2l, Gtf2e2, Gipc1, Rnh1, Cops6, Yap1,
Nup205, Tlr2, Recql, Opa3, Cenpe, Cry1, Foxd1, Mknk2, Trip12, Kpna7, Lasp1, Pkd2l2, Tmem214, Dhx36, Aloxe3, Ehbp1, Lamtor2, Svil, Pex1, Slc25a44, Psmd8, Rdh11, Cherp, Slk, Smg5,
Tk1, Tmem80, Ssrp1, Gapdh, Hyal3, Wbp2, Gna12, Wwox, Ppp5c, Polr2i, Mxd3, Tubg1, Ube2v1, Tmod3, Zxdb, Eif3d, Arpc1a, Hspbp1, Sod2, Bub3, Nanp, Eif4a3, Lyrm4, Hsf2, Srm,
Pias3, Rbl1, Slc4a2, Clec4d, Lancl2, Hey1, Faf2, B3gnt2, Hspa13, Scfd2, Stt3a, Utp20, Mfhas1, Hmg20b, Fzd7, Stbd1, Kdm4d, Pds5a, Pon2, Tom1l2, Atp13a3, Atxn3, Mitf, Nol8, Tarbp2,
Txndc11, Mafg, Zbtb8a, Brd9, Coq10a, Tnfaip8, Mapkap1, Rnf125, Zhx3, Ufsp2, Ndufb6, Gcdh, Cwc15, Grn, Tada1, Ubr5, Chst12, Cep78, Crlf2, Commd10, Fastk, Aatf, Mlxipl, Zfp36l2, Cox8a,
Aagab, Recql5, Manea, Mfap3l, Nudt19, Dip2a, Rbm12, Slc9a1, Rad18, Ap1s2, Dars2, Pabpc4, Tmem109, Ints9, Dennd4b, Tubgcp3, Dym, Fbxo46, Ensa, Ficd, Rmnd5a, Trim39, Wipi2, Sec22a, Gnai2,
Ncapd3, Tmem192, Dnajb11, Cdc34, Rtel1, Ogfod2, Pou6f2, Traf4, Stard3, Dtnbp1, Tcof1, Nr6a1, Orc5, Vps35, Uxt, Pole2, Ccnc, Ino80e, Ndufv1, Git1, Lsm2, Gtpbp10, Wdr1, Gas2l3, Acyp2,
Rasgef1b, Slc36a4, Psenen, Aamp, Cox11, Harbi1, Hnrnpul2, Hsd17b7, Cep97, Mvk, Plagl2, Top2a, Myl6, Serpine1, Alkbh4, Tmed3, Rer1, Slc25a3, Hlcs, Irf2bp1, Pms2, Ipo11, Mrpl13, Slc50a1, Cdk5rap3,
Rb1, Fxn, Traip, Tram1, Rpl7, Timm17a, Impa1, Marcksl1, Iqch, Nprl3, Aebp2, Rbm19, Trappc5, Maoa, Ppp4r4, Mysm1, L3mbtl2, Slc25a28, Csrp2, Rgp1, Filip1l, Stip1, Pigp, Racgap1, Klf6,
Cwc27, Cln6, Rnf10, Mrpl21, Eepd1, Hmgxb4, Vps37b, Klhl21, Rasl11a, Kcna3, Blvra, Eif2b2, Paqr4, Aimp2, Setd1b, Yme1l1, Banf1, Tra2a, Rhot2, Ncoa6, Tmed1, Fam161b, Mcoln1, Chmp5, Mamstr,
Sack1d, Slc25a13, Anapc11, Rnf24, Stim1, Rfc1, Taf9, Gtse1, Lrwd1, Ppil4, Arl6ip4, Tgif1, Zbtb48, Tgfbr2, Gna13, Tbc1d5, Ier3, Agfg2, Map3k3, Canx, Cenpo, Ppcdc, Mastl, Slc38a2, Smc1a,
Tex2, Utrn, Plekhh3, Perp, Hmbs, Ralbp1, Engase, Polr2c, Hsp90b1, Rpl27a, Moap1, Ccng2, Thap7, Polr3e, Pole, Gas2, Galm, Rab11b, Ap1m1, Rps28, Blm, Ctsa, Cad, Slc35a3, Pcif1,
Neurl2, Hexa, Msh5, Triobp, Taok1, Nfia, Nap1l1, Atad2, Dis3l, Smtnl2, Fgf11, Stk40, Nup107, Ccna2, Crnkl1, Dapk2, Csnk2a1, Wdr90, Palb2, Nudcd3, Ift122, Zfyve27, Ssna1, Cebpa, Kbtbd12,
Ppp1r3b, Uchl5, Xpo1, Rrn3, Pnpt1, Cct5, Vamp8, Uvrag, Me2, Pink1, Snrnp35, Ttc33, Vps26b, Tstd2, Nop56, Anxa10, Mgam, Fam20c, Cenpn, Acot9, Myo9b, Tkt, Ttyh1, Prpf4b, Ssx2ip,
Fezf1, Tpst2, Ccdc78, Ahsg, Slc17a5, Rps6ka5, Snrpe, Elf3, Hax1, Pdia4, Repin1, Mpdu1, Kif23, Ttc39a, Slc25a14, Ddx59, Rrbp1, Cebpz, Uap1l1, Tm7sf2, Ip6k1, Sp4, Acadl, Maf, Pola2,
Pgp, Tbx3, Evi5l, Dnajc12, Dpysl2, Ubxn2a, Gmcl1, Casp3, Mettl9, Rps7, Mtmr4, Mdfic, Ezr, Sh3gl1, Yipf5, Ggn, Dock9, Rac1, Sh3bp2, Hint2, Odf2l, Cdc42se2, Ablim2, Smtn, Tnks,
Prkce, Ttc14, Birc6, Snapc1, Tap1, Ier5, Pspc1, Insig1, Lmnb1, Tsnax, Mon1a, Mrpl28, Psmb7, Ss18, Ptbp1, Usp15, Vps13a, Traf6, Insr, Prr3, Mrpl47, Naif1, Chchd5, Zhx1, Rasa3,
Atl2, Rpain, Naa35, Pabpc1, Osgepl1, Pex11b, Azi2, Chac1, Adam17, Rpl3, Pask, Fchsd2, Dcaf15, Lsm6, Actg1, Stoml2, Ldlrap1, Gnptg, Rab11fip3, Polk, Nkap, Scamp2, Ttc7b, Slc25a23, Lrrc45,
Prpf31, Ulk2, Mapda, Tmem222, Gdi1, Asb1, Ccdc61, Nr0b2, Brd4, Katnal2, Dmap1, Pgm2l1, Eme1, Rrh, Gprc5c, Nsl1, Atf3, Smarcd2, Psmc5, Cwc22, Thyn1, Itpr1, Rnf7, Lpin1, Trim24,
Msh3, Wrn, Pole3, Hsf2bp, Pmf1, Katnb1, Pop7, Cdca3, Fbxo47, Nckap1, Cdk20, Jmjd1c, Plk1, Alg10, Tpmt, Tcerg1, Ogg1, Taok2, Dis3, Thnsl2, Tln1, Capn7, Mcm10, Mcm8, Scfd1,
Gtf3c2, Sfpq, Cep135, Ak2, Pif1, Nup37, Mak, Tax1bp3, Cnpy3, Ppp1r1b, Phc1, Tuba1b, Rdh5, Mmgt1, Rnps1, Gpn3, Sox4, Anapc5, Pigv, Cdk2ap2, Dclk2, Top3a, Coq6, Ank2, Fam76b,
Samd1, Cbl, Comt, Tbc1d10b, Wdr55, Rab23, H6pd, Bcl11a, Prmt5, Enox2, Hnrnpm, Usp19, Yipf1, Bckdk, Tmub1, Gse1, Lipt2, Abhd8, Glyr1, Epas1, Mapk6, Scrib, Rbm6, Fkbp3, Rpusd3,
Sec11c, Mllt1, Mybl2, Riok2, Wdr12, Rtn4, Taf4b, Arfgef1, Ywhaq, Rnf166

Gene set: E2F1 26619117 ChIP-Seq Hepatocytes Mouse Liver
Study: PMID:26619117
